PFOCR Pathways 2023
Organism: Homo sapiens
Source: Enrichr
Each entry lists genes read from a pathway figure of a published paper.

## PMC7431397 F2
Genes: CYLD, BCL10, TAB2, TAB1, MALT1

## PMC7760556 F1
Genes: DES, APCS, CD86, CD40, CD80, CD28

## PMC7691375 F1
Genes: TGM2, TLR2, IL1B, ARG1, IL16, TLR9, TLR4, C2

## PMC8106186 F1
Genes: NRAS, KIT, CXCR4, NF1, PTEN, BRAF, HIF1A, MTOR

## PMC7786975 F2
Genes: ARG1, F2, GLS, CD36, PFKFB1

## PMC6909348 F2
Genes: SPDEF, MUC5AC, STAT6, CLCA1, MAPK13

## PMC8053626 F6
Genes: ABCG8, RXRA, ABCA1, PPARA, HMGCR, ABCG5

## PMC6450717 F7
Genes: ABCD3, TG, PC, PCX, GNPAT, CHP1, GPAT4, LPA

## PMC7360727 F2
Genes: APP, IRS1, PIP, MTOR, HK2

## PMC4545436 F1
Genes: GSK3B, SHH, APC, SMO, SAG, PTCH1, GLI1

## PMC2715971 F2
Genes: STAT1, IRS2, STAT2, TYK2, IFNAR1, JAK1, IFNAR2

## PMC4334923 F5
Genes: APC, WNT5A, WNT5B, WNT7A, WNT1, WNT2, WNT3

## PMC4880855 F1
Genes: FGF9, SRY, SOX9, GATA4, WNT4

## PMC6999830 F1
Genes: MAVS, TRAF6, IRF3, MAK, NLRP3, TFAM, MARCHF5, TANK

## PMC4918817 F2
Genes: NOTCH3, NOTCH1, PAX7, FGF2, FOXO3, MYF5

## PMC7550420 F2
Genes: ATG9A, MTMR3, MTMR4, TBK1, YIPF5, IRF3, SNX8

## PMC8071014 F2
Genes: ARG1, STAT6, PDK1, CD36, MGLL

## PMC7260202 F5
Genes: LEF1, AR, SHH, MYC, DKK1, FGF5

## PMC6995390 F2
Genes: SMAD3, SMAD2, SHH, FGF21, IHH, RECK, SMAD7

## PMC8036789 F4a
Genes: CXCL12, NGF, PGD, CX3CL1, TRAK1, TLR4

## PMC7251756 F1
Genes: ACLY, PFKL, FASN, ACSS2, CS

## PMC7833428 F4
Genes: GAPDH-PS15, GRB2, PEPD, SHE, GAPDH, IGF1R

## PMC7923229 F3
Genes: TRIM50, AK1, TRAF6, TAB3, ULK1, TAB2, ATG7, TLR4

## PMC7372134 F3
Genes: MAF, GSK3B, CAV1, HMOX1, HIF1A

## PMC3378977 F1
Genes: MMP1, MMP2, MMP3, TIMP3, TIMP1, MMP9, MMP1A, CD44

## PMC7294406 F4
Genes: CASP8, STAT1, STAT3, FAS, IFNG, CASP3, TNFSF10

## PMC7277093 F12
Genes: CBS, CAT, GOT2, GOT1, GPT

## PMC8039124 F1
Genes: IL22, IL21, IL22B, JAK3, TYK2, JAK1, JAK2

## PMC7295987 F4
Genes: LYN, MYD88, PDPK1, CD19, IRAK1, TLR9, IRAK4, CD14

## PMC8003318 F6
Genes: IFITM3, STAT3, PDGFB, IGF1R, LOXL2, ROBO1, CLDN1, VEGFA

## PMC7910587 F6
Genes: SRC, RACGAP1, RAC1, IQGAP1, EGFR, VAV2, TIAM1, CDC42

## PMC7314312 F2
Genes: ACLY, PFKFB2, PFKL, CAD, TXNIP, PDK1, NADK, TKT

## PMC7678118 F5
Genes: SRC, EGF, TGFA, GRB2, GLI1, SOS1

## PMC7212589 F8
Genes: SMAD3, APC, MMP2, CDH2, CDH1, EVI5

## PMC7318172 F5
Genes: SYT4, TRPM1, TYRP1, DCT, MITF, CAMK4, TYR

## PMC7846844 F8
Genes: PC, PCX, SRF, IGF1, IGF2, PLD1, IGF1R, MCU

## PMC7175615 F5
Genes: MYD88, SMAD2, TGFB2, BAMBI, TLR4

## PMC7179196 F1
Genes: PPARA, BDNF, TSPO, TNF, JAK2

## PMC3499531 F6
Genes: CST2, MAP2, MAPK3, RAC3, RAC2, ING1

## PMC7961492 F1
Genes: CDKN2B, LPL, APOA1, APOC2, ASL, CD36, ACAT3, ACAT2

